# congenital nongoitrous hypothyroidism 1

Organism: Rattus norvegicus
Source: Alliance of Genome Resources disease annotations
Evidence codes: IEA electronic annotation

A congenital hypothyroidism that has material basis in mutation in the TSHR gene on chromosome 14q31.

Associated genes (1):
- Tshr (thyroid stimulating hormone receptor): implicated via orthology, IEA based on TSHR (Hsa)

Identifier: DOID:0070126
Synonyms: CHNG1; HYPOTHYROIDISM DUE TO TSH RECEPTOR MUTATIONS; Hypothyroidism, Nonautoimmune
Parent terms: is a autosomal recessive disease; is a Congenital Nongoitrous Hypothyroidism
